physostigmine
Homo sapiens, Probes & Drugs

Targets (17):
- HPGD (15-hydroxyprostaglandin dehydrogenase): biochemical pActivity 4.5
- HRH3 (histamine receptor H3): biochemical pActivity 4.8
- PTGS1 (prostaglandin-endoperoxide synthase 1): biochemical pActivity 5.37
- FBXO3 (F-box protein 3): biochemical pActivity 4.8
- ACHE (acetylcholinesterase (Yt blood group)): inhibitor; covalent; biochemical pActivity 7.7; cellular pActivity 7.06; drug target
- BCHE (butyrylcholinesterase): inhibitor; covalent; biochemical pActivity 7.7
- HIF1A (hypoxia inducible factor 1 subunit alpha): biochemical pActivity 5.6
- BLM (BLM RecQ like helicase): biochemical pActivity 6.55
- LMNA (lamin A/C): biochemical pActivity 8.4
- CHRNA4 (cholinergic receptor nicotinic alpha 4 subunit): antagonist
- OPRM1 (opioid receptor mu 1): biochemical pActivity 5.24
- OPRK1 (opioid receptor kappa 1): biochemical pActivity 5.66
- ALDH1A1 (aldehyde dehydrogenase 1 family member A1): biochemical pActivity 4.72
- CYP2D6 (cytochrome P450 family 2 subfamily D member 6 (gene/pseudogene)): cellular pActivity 6.7
- KDM4E (lysine demethylase 4E): biochemical pActivity 4.47
- CHRNB2 (cholinergic receptor nicotinic beta 2 subunit): antagonist
- CHRM1 (cholinergic receptor muscarinic 1): biochemical pActivity 4.43
